Gene list: middle cerebral artery infarction
Species: Homo sapiens
Database: Harmonizome dataset DISEASES Text-mining Gene-Disease Association Evidence Scores
Set type: disease
Association: gene-disease associations from automated text-mining of biomedical literature
Measurement: association by text-mining

Genes (9):
- PPAN (peter pan homolog)
- S100B (S100 calcium binding protein B)
- PLAT (plasminogen activator, tissue type)
- XRCC6 (X-ray repair cross complementing 6)
- TFPI (tissue factor pathway inhibitor)
- MRS2 (magnesium transporter MRS2)
- F7 (coagulation factor VII)
- F5 (coagulation factor V)
- ENO2 (enolase 2)
